Organism: Mus musculus
Source: miEAA, miRTarBase mature

microRNAs (1):
- mmu-miR-7b-5p

microRNA set: Secisbp2l
